PVZ
Caenorhabditis elegans, Alliance of Genome Resources curated wild-type expression

Neuron class of one male-specific motor neuron, cell body in ventral cord.

Identifier: WBbt:0004058
Parent terms: is a motor neuron; is a male-specific anatomical entity

Genes expressed here (2):
- cho-1 (High-affinity choline transporter 1): (Nematoda Life Stage, in situ reporter) PMID:26705699
- unc-17 (Vesicular acetylcholine transporter unc-17): (Nematoda Life Stage, in situ reporter) PMID:26705699
